Disease: Goldenhar syndrome
Species: Drosophila melanogaster
Database: Alliance of Genome Resources disease annotations
Description: A syndrome that is characterized by incomplete development of the ear, nose, soft palate, lip, and mandible. It is associated with anomalous development of the first branchial arch and second branchial arch.
Identifier: DOID:2907
Synonyms: CFM1; Craniofacial Microsomia; craniofacial microsomia 1; craniofacial microsomias; Facioauriculovertebral Dysplasia; facioauriculovertebral dysplasias
Parent terms: is a syndrome; is a Mandibulofacial Dysostosis
Evidence codes: IEA electronic annotation

Associated genes (5):
- fd19B (forkhead domain 19B): implicated via orthology, IEA based on Foxi3 (Mmu)
- opa (odd paired): implicated via orthology, IEA based on Zic3 (Mmu)
- Sf3b2 (Splicing factor 3b subunit 2): implicated via orthology, IEA based on SF3B2 (Hsa)
- Src42A (Src oncogene at 42A): implicated via orthology, IEA based on src-2 (Cel)
- Src64B (Src oncogene at 64B): implicated via orthology, IEA based on src-1 (Cel)
